Set: Xanthomatosis
Species: Homo sapiens
Database: Enrichr library DisGeNET
Set type: genes associated with a disease
Resource: https://www.disgenet.org

Genes (17):
- IFNA13 (interferon alpha 13)
- IFNA1 (interferon alpha 1)
- ABCG5 (ATP binding cassette subfamily G member 5)
- PPARG (peroxisome proliferator activated receptor gamma)
- PCSK9 (proprotein convertase subtilisin/kexin type 9)
- ACAT1 (acetyl-CoA acetyltransferase 1)
- FGFR1 (fibroblast growth factor receptor 1)
- SMPD1 (sphingomyelin phosphodiesterase 1)
- CXCL10 (C-X-C motif chemokine ligand 10)
- LMNA (lamin A/C)
- ABCA1 (ATP binding cassette subfamily A member 1)
- APOC2 (apolipoprotein C2)
- SOAT1 (sterol O-acyltransferase 1)
- LDLR (low density lipoprotein receptor)
- KRAS (KRas proto-oncogene, GTPase)
- APOE (apolipoprotein E)
- APOA1 (apolipoprotein A1)
